Curated Gene Ontology annotations of one organism
Evidence codes: IDA direct assay; ISS sequence or structural similarity; NAS non-traceable author statement; TAS traceable author statement

G protein-coupled receptor signaling pathway (biological process, GO:0007186)
- cga (Glycoprotein hormones alpha chain): involved in, ISS

positive regulation of steroid biosynthetic process (biological process, GO:0010893)
- cga: involved in, ISS

potassium ion transport (biological process, GO:0006813)
- atnb3 (Sodium/potassium-transporting ATPase subunit beta-3): involved in, NAS
- atnb233 (Sodium/potassium-transporting ATPase subunit beta-233): involved in, NAS PMID:10896885

regulation of cellular defense response (biological process, GO:0010185)
- Q7SIC1 (Fucolectin): involved in, TAS PMID:12091873

regulation of complement activation, lectin pathway (biological process, GO:0001868)
- Q7SIC1: involved in, TAS PMID:12091873

regulation of innate immune response (biological process, GO:0045088)
- Q7SIC1: involved in, TAS PMID:12091873

regulation of signaling receptor activity (biological process, GO:0010469)
- cga: involved in, ISS

sodium ion transport (biological process, GO:0006814)
- atnb3: involved in, NAS
- atnb233: involved in, NAS PMID:10896885

P-type sodium:potassium-exchanging transporter activity (molecular function, GO:0005391)
- atnb3: enables, NAS
- atnb233: enables, NAS PMID:10896885

calcium ion binding (molecular function, GO:0005509)
- Q7SIC1: enables, IDA PMID:12091873

carbohydrate binding (molecular function, GO:0030246)
- Q7SIC1: enables, IDA PMID:15207656

follicle-stimulating hormone activity (molecular function, GO:0016913)
- cga: enables, ISS

fucose binding (molecular function, GO:0042806)
- Q7SIC1: enables, IDA PMID:12091873

extracellular region (cellular component, GO:0005576)
- cga: located in, ISS

follicle-stimulating hormone complex (cellular component, GO:0016914)
- cga: part of, ISS

membrane (cellular component, GO:0016020)
- atp1a1 (Sodium/potassium-transporting ATPase subunit alpha-1): located in, ISS

mitochondrial inner membrane (cellular component, GO:0005743)
- mt-cyb (Cytochrome b): located in, ISS

plasma membrane (cellular component, GO:0005886)
- Q90214 (Rhodopsin, deep-sea form): located in, ISS
- atp1a1: located in, ISS
- Q90215 (Rhodopsin, freshwater form): located in, ISS

sodium:potassium-exchanging ATPase complex (cellular component, GO:0005890)
- atnb3: part of, NAS
- atnb233: part of, NAS PMID:10896885

Organism: Anguilla anguilla
